Phenotype: Decreased mucosal-associated invariant T cell proportion
Species: Homo sapiens
Database: Human Phenotype Ontology gene annotations
Description: A decreased proportion of circulating mucosal-associated invariant T (MAIT) cells relative to total T cell count.
Identifier: HP:4000039
Synonyms: Decreased MAIT cell frequency; Reduced mucosal-associated invariant T cell proportion; Reduced proportion of mucosal-associated invariant T cells
Parent terms: is a Abnormal mucosal-associated invariant T cell proportion

Genes with this phenotype in their diseases (1):
- CTPS1 (CTP synthase 1): combined immunodeficiency due to CTPS1 deficiency (OMIM:615897, 5/5)
